Organism: Homo sapiens
Source: Harmonizome dataset HMDB Metabolites of Enzymes
Set type: metabolite
Association: protein-metabolite associations by manual literature curation
Measurement: association by literature curation

Genes (34):
- APOA1 (apolipoprotein A1)
- APOA4 (apolipoprotein A4)
- APOA5 (apolipoprotein A5)
- APOB (apolipoprotein B)
- APOC3 (apolipoprotein C3)
- APOE (apolipoprotein E)
- CD36 (CD36 molecule (CD36 blood group))
- CEL (carboxyl ester lipase)
- CES1 (carboxylesterase 1)
- CETP (cholesteryl ester transfer protein)
- CPT1A (carnitine palmitoyltransferase 1A)
- CPT1B (carnitine palmitoyltransferase 1B)
- CPT2 (carnitine palmitoyltransferase 2)
- DGAT1 (diacylglycerol O-acyltransferase 1)
- DGAT2 (diacylglycerol O-acyltransferase 2)
- LIPA (lipase A, lysosomal acid type)
- LIPC (lipase C, hepatic type)
- LIPE (lipase E, hormone sensitive type)
- LIPF (lipase F, gastric type)
- LIPG (lipase G, endothelial type)
- LPL (lipoprotein lipase)
- MGLL (monoglyceride lipase)
- MOGAT1 (monoacylglycerol O-acyltransferase 1)
- MOGAT2 (monoacylglycerol O-acyltransferase 2)
- MOGAT3 (monoacylglycerol O-acyltransferase 3)
- MTTP (microsomal triglyceride transfer protein)
- P4HB (prolyl 4-hydroxylase subunit beta)
- PLB1 (phospholipase B1)
- PNLIP (pancreatic lipase)
- PNLIPRP1 (pancreatic lipase related protein 1)
- PNLIPRP2 (pancreatic lipase related protein 2 (gene/pseudogene))
- PNPLA3 (patatin like domain 3, 1-acylglycerol-3-phosphate O-acyltransferase)
- PNPLA4 (patatin like domain 4, phospholipase and triacylglycerol lipase)
- SLC27A1 (solute carrier family 27 member 1)

Gene list: TG(18:1(11Z)/20:4(5Z,8Z,11Z,14Z)/18:4(6Z,9Z,12Z,15Z))
Link: http://www.hmdb.ca/metabolites/HMDB49486
